glutathione peroxidase activity
Homo sapiens, Gene Ontology annotations

Catalysis of the reaction: 2 glutathione + H2O2 = oxidized glutathione + 2 H2O.

Identifier: GO:0004602
Parent terms: is a peroxidase activity
Aspect: molecular function
Evidence codes: EXP inferred from experiment; IBA biological aspect of ancestor; IDA direct assay; IEA electronic annotation; IMP mutant phenotype; TAS traceable author statement

Genes annotated directly (24):
- ALOX5AP (arachidonate 5-lipoxygenase activating protein): enables, IBA
- CLIC2 (CLIC family member 2): enables, IDA PMID:15147738
- CP (ceruloplasmin): enables, IDA PMID:10481051; IDA PMID:10508415; IEA
- GPX1 (glutathione peroxidase 1): enables, EXP PMID:11115402; IDA PMID:12829378; IDA (part of cellular response to oxidative stress) PMID:12893824; IDA PMID:36608588; 2 more
- GPX2 (glutathione peroxidase 2): enables, IDA PMID:36608588; IDA PMID:8428933; TAS PMID:8428933; IEA; 1 more
- GPX3 (glutathione peroxidase 3): enables, IDA PMID:1897960; IDA PMID:3693360; IEA; IBA
- GPX4 (glutathione peroxidase 4): enables, IMP PMID:17630701; IDA PMID:36608588; IEA; IBA
- GPX5 (glutathione peroxidase 5): enables, TAS; IEA; IBA
- GPX6 (glutathione peroxidase 6): enables, IEA; IBA
- GPX7 (glutathione peroxidase 7): enables, IEA
- GPX8 (glutathione peroxidase 8 (putative)): enables, IEA
- GSTA1 (glutathione S-transferase alpha 1): enables, IDA (has input 13-HPODE; has output 13-HODE; part of linoleic acid metabolic process) PMID:16624487
- GSTK1 (glutathione S-transferase kappa 1): enables, IDA PMID:14742434; IEA; IBA
- GSTM2 (glutathione S-transferase mu 2): enables, IDA (has input 13-HPODE; has output 13-HODE; part of linoleic acid metabolic process) PMID:16624487
- GSTM3 (glutathione S-transferase mu 3): enables, IDA PMID:2345169
- GSTP1 (glutathione S-transferase pi 1): enables, IDA (has input 13-HPODE; has output 13-HODE; part of linoleic acid metabolic process) PMID:16624487
- GSTT1 (glutathione S-transferase theta 1): enables, IDA PMID:9307035; IDA PMID:9434735
- GSTZ1 (glutathione S-transferase zeta 1): enables, TAS PMID:9396740
- LTC4S (leukotriene C4 synthase): enables, IBA
- MGST1 (microsomal glutathione S-transferase 1): enables, IDA PMID:20727966; IEA
- MGST2 (microsomal glutathione S-transferase 2): enables, IDA PMID:23409838; IDA (has input 5-HPETE) PMID:9278457; IBA; IEA
- MGST3 (microsomal glutathione S-transferase 3): enables, IDA (has input 5-HPETE) PMID:9278457; IBA
- PRDX6 (peroxiredoxin 6): enables, IMP PMID:10893423; IEA
- PTGES (prostaglandin E synthase): enables, IDA PMID:12244105; IEA
